regulation of neutrophil degranulation
Mus musculus, Gene Ontology annotations

Any process that modulates the frequency, rate, or extent of neutrophil degranulation.

Identifier: GO:0043313
Synonyms: regulation of neutrophil granule exocytosis
Parent terms: is a regulation of myeloid leukocyte mediated immunity; is a regulation of leukocyte degranulation; is a regulation of immune response
Regulates: regulates neutrophil degranulation
Child terms with annotated genes: negative regulation of neutrophil degranulation (3); positive regulation of neutrophil degranulation (7)
Aspect: biological process
Evidence codes: IMP mutant phenotype

Genes annotated directly (2):
- Pram1 (PML-RAR alpha-regulated adaptor molecule 1): acts upstream of or within, IMP PMID:15572693
- Syk (spleen tyrosine kinase): involved in, IMP PMID:19797524

Further genes annotated to more specific terms (10):
- Abr (active BCR-related gene)
- Bcr (BCR activator of RhoGEF and GTPase)
- Cd177 (CD177 antigen)
- Itgam (integrin alpha M)
- Itgb2 (integrin beta 2)
- Itgb2l (integrin beta 2-like)
- Lypd10 (Ly6/PLAUR domain containing 10)
- Lypd11 (Ly6/PLAUR domain containing 11)
- Ptafr (platelet-activating factor receptor)
- Spi1 (Spi-1 proto-oncogene)
